Organism: Homo sapiens
Source: Enrichr library Rare Diseases AutoRIF ARCHS4 Predictions
Set type: genes associated with a disease
Resource: https://amp.pharm.mssm.edu/geneshot/

Genes (200):
DNM2, ZSWIM8, TAOK2, LTBP3, DCTN1, MAPK8IP3, MINK1, ACAP3, RUSF1, GRINA, LRP5, PPP1R12C, DVL1, NUCB1, PLXNA1, NFIC, SUPT6H, SDF4, SKI, INF2, DNAJB2, LAMB2, KIF1C, PHRF1, CAPNS1,
TBC1D9B, FBXL19, BAG6, PRR12, EIF4G1, CDC42BPB, SELENON, CNOT12, SYMPK, SGSM2, SRCAP, PLXNB3, SNRNP70, WDTC1, DAG1, TMEM259, PLEKHM2, BCL9L, TSPAN9, SPTAN1, CRAT, ZBTB47, GANAB, RAB5B, OGDH,
ALDH4A1, AP3D1, CHPF, DYNLL2, AGRN, BTBD2, TFE3, AKT1, ACADVL, HNRNPUL1, PCNX3, CTIF, MPRIP, CENPB, MAP4, MYO18A, SUPT5H, RAI1, CLIP2, AKT1S1, GNL1, SLC4A2, LDHD, NACC2, INTS1,
NFE2L1, CAMTA2, EXOC7, KLC2, WDR6, NCOR2, ATP2A2, ATXN7L3, SEC61A1, DVL3, LENG8, MAN1B1, ZMIZ2, PPP1R9B, MFN2, NOP9, SIN3B, SLC12A4, TMEM184B, TPCN1, GPR107, PKD1, CAPN1, PKD1P1, DGCR2,
GPC1, MAST2, DAPK3, FAM168B, MIB2, MGAT4B, GBF1, PRRC2A, GNB1, TNPO2, CDK16, AP2B1, PNPLA6, CUEDC1, ZC3H7B, USP19, NOMO1, GAK, ARHGAP35, ANKRD52, FAM168A, PIEZO1, SCAF1, PACSIN3, SMG5,
KDM5C, MLLT1, ERF, MOGS, TNRC18, ZNF865, PIP5K1C, GTF3C1, FLII, ATXN2L, LRP1, MAN2C1, SBF1, BCAR1, CCAR2, NELFB, ZER1, UPF1, SEC16A, DLST, SH3GLB2, ACO2, DDR1, ADD1, SYNPO,
SREBF2, BLTP2, MTA1, RP11-958N24.1, MTSS2, CLUH, TMEM129, TNK2, PRRC2B, KHSRP, NFIX, MYO1C, PRKACA, PTPN23, HDLBP, ATRN, SCRIB, NUMA1, PRKCSH, DYNC1H1, STRN4, EPN1, ATN1, NEURL4, PTPA,
SRRM2, NACC1, CARM1, ECE1, ACTN4, NDST1, ARFGAP1, DAB2IP, INPPL1, CEP170B, AGPAT3, ARHGEF17, ABL1, PLXNB2, CLPTM1, REXO1, SLC41A1, VEGFA, TMEM63B, TOM1L2, ZDHHC5, MEGF8, LONP1, TNS2, ANAPC2

Gene list: L-2-hydroxyglutaric aciduria
